CTD Gene-Disease Associations
Organism: Homo sapiens
Source: Harmonizome
Disease-gene interactions from manually curated literature

RETINITIS PIGMENTOSA 51: TTC8
Liposarcoma, Myxoid: DDIT3, FUS
Tropical Calcific Pancreatitis: SPINK1
Sarcopenia: SUPV3L1
Homocystinuria: MTRR, CBS
  An amino acid metabolic disorder that involves an accumulation of homocysteine in the serum and an increased excretion of homocysteine in the urine. (Human Disease Ontology, DOID_9263)
Joubert Syndrome 7: RPGRIP1L
Mastocytosis: FOXF1
  OMIM mapping confirmed by DO. [LS]. (Human Disease Ontology, DOID_350)
Retinitis Pigmentosa 34: RP34
Polydipsia: LEP
  Excessive thirst manifested by excessive fluid intake. (Human Phenotype Ontology, HP_0001959)
Dyschromatosis Universalis Hereditaria 1: SASH1
Amelogenesis Imperfecta: SACK1H, ENAM
  A dental enamel hypoplasia characterized by abnormal enamel formation. (Human Disease Ontology, DOID_2187)
Bronchiolitis Obliterans: IFNG
  A obstructive lung disease involving obstruction of the bronchioles due to inflammation and fibrosis which occurs as a complication of various lung conditions or physiological insults. (Human Disease Ontology, DOID_2799)
Syndactyly, Mesoaxial Synostotic, with Phalangeal Reduction: MSSD
Hydrops Fetalis: CCBE1
  The abnormal accumulation of fluid in two or more fetal compartments, including ascites, pleural effusion, pericardial effusion, and skin edema. (Human Phenotype Ontology, HP_0001789)
PARAGANGLIOMAS 4: SDHB
Hyperthyroidism, Nonautoimmune: TSHR
Keratolytic winter erythema: CTSB
Vulvar Lichen Sclerosus: TP53, CDKN2A
Nevo syndrome: PLOD1
Holoprosencephaly 9: GLI2
Hypercalciuria, Absorptive, 2: ADCY10
Severe Dengue: PLCE1, MICB, CLEC5A
Hemangioblastoma: HIF1A, NDRG1
Dysequilibrium syndrome: VLDLR
Hypoventilation: DCTN1
  A reduction in the amount of air transported into the pulmonary alveoli by breathing, leading to hypercapnia (increase in the partial pressure of carbon dioxide). (Human Phenotype Ontology, HP_0002791)
Lynch Syndrome II: MLH1
Strabismus: STBMS1
Transient bullous dermolysis of the newborn: COL7A1
  Transient bullous dermolysis of the newborn is a rare subtype of dystrophic epidermolysis bullosa (DEB, see this term) characterized by generalized blistering at birth that usually regresses within the first 6 to 24 months of life. (Orphanet Rare Disease Ontology, Orphanet_79411)
Schwannomatosis: LZTR1, SMARCB1, NF2
SPATIAL VISUALIZATION, APTITUDE FOR: VSPA
